Organism: Homo sapiens
Source: Enrichr library Azimuth 2023
Set type: marker genes of a cell type
Resource: https://azimuth.hubmapconsortium.org/

Genes (9):
CGA CSH1 CSH2 INSL4 KISS1 MAGEA10 PAGE4 PSG9 XAGE3

Gene list: Fetal Development-L2-Adrenal-CSH1 CSH2 Positive Cells
